KLF14 (KLF transcription factor 14)
Homo sapiens, ChEA3 tissue library, osteoblast

Content: genes co-expressed with the factor in samples of this tissue

Co-expressed genes (300):
CDH24, NKX2-8, CHTF18, TRIM55, GNAZ, CST5, WDR5, LTK, FUS, HBZP1, PPP1R2C, SLC5A4, MAMSTR, SRSF2, ZNF488, GTPBP3, RP11-872D17.8, HAUS5, C21orf58, NAA40, BRD9, DDX12P, KCNJ4, CCDC85C, PRR22,
CEP85, TNPO2, LMNB2, ACTB, UHRF1, NOG, RNPS1, TRIM28, SLC22A31, CPSF6, MTA2, ARHGAP33, SRRT, PARP1, POLE, RBP1, COL2A1, SLC19A1, RP11-315D16.2, TCF3, EDC4, DBN1, RP11-392E22.5, GPC2, ATXN10,
CORO7, HNRNPD, RP11-392E22.9, ADM5, CD274, ILF3, ZNF185, RP11-22B23.2, STX1B, KREMEN2, TRIM51JP, LDHBP2, LMNB1, PTBP1, KIF18B, DCAF15, EWSR1, SNX18P7, VGF, DNMT1, MARCKSL1, ENTREP2, CDK2, HNRNPAB, RP11-403P14.1,
TELO2, TNFRSF13C, LAD1, RAD9A, DNM2, TICRR, PKMYT1, RPL26P3, XIRP2, DDN, ARHGAP19, HNRNPL, ERLEC1P1, C3orf52, CBFA2T3, CYP4F22, RECQL4, IGFBPL1, C1orf226, ANXA2, HBD, VAT1L, SERPINB7, MGAT5B, TBX20,
MEAK7, LRRC17, RRP1B, CDC25A, CNTROB, SLC35F3, POLR2A, TLNRD1, SMPD4, RP11-118H4.1, GRIP1, DBNDD1, NES, MAP3K11, LYL1, C1orf159, FBXL6, TMEM121, CCAR2, EXOSC10, RP5-860F19.8, MEX3A, NSD2, DEF6, PLAGL2,
TAGLN3, FANCA, SOX15, TNNT2, IGKV1OR-2, INCENP, NIPAL1, IGF2BP1, PSRC1, BCAN, FOXR1, CGN, CKMT1B, MTF2, CFAP95, CCNF, ARPP21, RP11-551L14.7, HNRNPK, RP11-22B23.1, TRBV12-4, KPNA2, LRCH4, SPTBN2, SBK2,
FOXD3, VSIG2, MSLN, NDOR1, ART2P, CCND3, TMEM132E, H2AX, MNX1, ELAVL1, TCF15, HELZ2, RPS6KA4, MAGEA1, YBX2, HOXB9, FBXL19, ROBO4, BMP7, RP11-370B6.1, CLDN4, PFN1, SMARCA4, RPL23AP97, EPHA7,
NKX2-4, NFATC2IP, POU4F1, ZNF804A, ACTA1, DONSON, WDR62, TRMU, ACTC1, FNDC5, MCM4, HOXB8, NGFR, L1CAM, SOX21, HNRNPA2B1, NNAT, KHSRP, MED24, RPSAP63, MYMK, CDCA4, TRIM14, FITM1, SAP25,
PAGE2, MYBPH, GRAMD1C, BEND4, KIF23, OR2T8, RBBP4, CTNNBIP1, EZH2, FGFR4, MED22, FLT4, TRBV12-3, PBX4, RP11-14C10.2, KDM1A, SLITRK3, PASK, CORO1A, TMPO, IVL, KIFC1, MYL1, CSNK1D, LHX6,
ESPL1, HSPA9P1, TAC3, RP5-862P8.2, PPP5C, NPY4R, RELT, LBX1, SUPT16H, WT1, HS3ST5, RP1-302G2.5, TOP2A, MYOG, DHX33, AMH, FXYD6, NDRG4, CRKL, MSTN, HMGA1P1, RASGRF1, RP6-24A23.6, NUP205, TMEFF1,
IRS4, SHD, AC006548.26, AC073464.11, AP000362.1, CASP1P1, CH17-60O17.1, CH17-60O17.4, CTD-2272G21.1, CTD-2526L21.2, CTD-2587H24.4, CTD-2651B20.2, CYP4F32P, DUX4L10, DUX4L11, DUX4L14, DUX4L15, ENSAP3, FAM8A3P, FGFR1OP2P1, GAGE12C, GAGE12D, GKN3P, HBZ, HMGB1P29,
IGHV3-79, IGLV3-29, IGLV7-46, KRTAP8-2P, MAGEB2, MGAT2P1, MRPL50P1, MTCO2P4, MYCLP2, NCOR1P3, OR8S21P, PPP1R2P5, RP11-1149M3.2, RP11-130N24.2, RP11-16F15.4, RP11-179A10.3, RP11-197B12.1, RP11-294C11.11, RP11-300I6.5, RP11-366M4.14, RP11-408E5.4, RP11-432M8.19, RP11-544M22.3, RP11-636N17.1, RP11-983G14.2
